# melanosome organization (GO:0032438)

Organism: Mus musculus
Source: miEAA, GO Annotations indirect mature

microRNAs (38):
mmu-miR-10a-5p, mmu-miR-10b-5p, mmu-miR-1195, mmu-miR-1199-5p, mmu-miR-125a-3p, mmu-miR-15a-5p, mmu-miR-190a-5p, mmu-miR-1946b, mmu-miR-223-3p, mmu-miR-290a-5p, mmu-miR-292a-5p, mmu-miR-298-5p, mmu-miR-301b-3p, mmu-miR-3089-5p, mmu-miR-3097-3p, mmu-miR-3100-5p, mmu-miR-328-3p, mmu-miR-329-3p, mmu-miR-339-5p, mmu-miR-340-5p, mmu-miR-34a-5p, mmu-miR-34b-5p, mmu-miR-34c-5p, mmu-miR-362-3p, mmu-miR-362-5p,
mmu-miR-449a-5p, mmu-miR-449b, mmu-miR-449c-5p, mmu-miR-450b-3p, mmu-miR-466q, mmu-miR-546, mmu-miR-665-3p, mmu-miR-706, mmu-miR-709, mmu-miR-717, mmu-miR-741-3p, mmu-miR-804, mmu-miR-9-5p
